Pathway: cortisol biosynthetic pathway
Species: Rattus norvegicus
Database: Rat Genome Database Pathway Ontology annotations
Description: Those metabolic reactions involved in the synthesis of cortisol, a C21 glucocorticoid produced in the middle zone, the zona fasciculata, of the adrenal cortex from cholesterol as the precursor. It plays important roles in the metabolism of carbohydrates and other nutrients.
Identifier: PW:0000774
Parent terms: is a glucocorticoid biosynthetic pathway
Evidence codes: ISO sequence orthology

Genes annotated directly (11):
- Cyp17a1 (cytochrome P450, family 17, subfamily a, polypeptide 1): ISO PMID:17926129
- Hsd3b1 (hydroxy-delta-5-steroid dehydrogenase, 3 beta- and steroid delta-isomerase 1): ISO PMID:15583024
- Por (cytochrome p450 oxidoreductase): ISO PMID:17926129
- Hsd3b2 (hydroxy-delta-5-steroid dehydrogenase, 3 beta- and steroid delta-isomerase 2): ISO PMID:15583024
- Cyp21a1 (cytochrome P450, family 21, subfamily a, polypeptide 1): ISO PMID:15583024
- Cyp11a1 (cytochrome P450, family 11, subfamily a, polypeptide 1): ISO PMID:17926129
- Cyp11b1 (cytochrome P450, family 11, subfamily b, polypeptide 1): ISO PMID:15583024
- Fdxr (ferredoxin reductase): ISO PMID:18821018
- Fdx1 (ferredoxin 1): ISO PMID:18821018
- Star (steroidogenic acute regulatory protein): ISO PMID:18821018
- Cyp11b2 (cytochrome P450, family 11, subfamily b, polypeptide 2): ISO PMID:15583024
